Organism: Xenopus laevis
Source: Alliance of Genome Resources disease annotations
Evidence codes: IEA electronic annotation

Associated genes (2):
- bsnd.L (barttin CLCNK-type chloride channel accessory beta subunit L homeolog): implicated via orthology, IEA based on BSND (Hsa)
- bsnd.S (barttin CLCNK-type chloride channel accessory beta subunit S homeolog): implicated via orthology, IEA based on BSND (Hsa)

Disease: Bartter disease type 4A
A Bartter disease that has material basis in homozygous or compound heterozygous mutation in the BSND gene on chromosome 1p32.
Identifier: DOID:0110145
Synonyms: BARTS4A; Bartter syndrome type 4A; BARTTER SYNDROME, TYPE 4A, NEONATAL, WITH SENSORINEURAL DEAFNESS; BSND; BSND-RELATED CONDITION
Parent terms: is a sensorineural hearing loss; is a Bartter disease
